Organism: Homo sapiens
Source: Harmonizome dataset HuBMAP ASCT+B Augmented with RNA-seq Coexpression
Set type: cell type
Association: gene-cell type associations from curated genetic association studies
Measurement: association by various assays and literature curation

Genes (15):
CD5, TRBC1, NKG7, CD4, PRF1, GZMK, CD8A, CD27, CD247, GZMH, SIRPG, CD3E, JAML, CD2, GZMA

Gene list: Palatine tonsil_CT1_T cell
